GO term: positive regulation of microtubule depolymerization
Species: Sus scrofa
Database: Gene Ontology annotations
Description: Any process that activates or increases the frequency, rate or extent of microtubule depolymerization.
Identifier: GO:0031117
Synonyms: microtubule destabilization; positive regulation of microtubule disassembly; up regulation of microtubule depolymerization; up-regulation of microtubule depolymerization; upregulation of microtubule depolymerization
Parent terms: is a positive regulation of microtubule polymerization or depolymerization; is a regulation of microtubule depolymerization; is a positive regulation of protein depolymerization; is a positive regulation of supramolecular fiber organization
Regulates: positively regulates microtubule depolymerization
Aspect: biological process
Evidence codes: IEA electronic annotation

Genes annotated directly (3):
- KATNB1 (katanin regulatory subunit B1): involved in, IEA
- STMN2 (stathmin 2): involved in, IEA
- SPAST (spastin): involved in, IEA
